ZNF174 (zinc finger protein 174)
Homo sapiens, ChEA3 tissue library, ovary

Content: genes co-expressed with the factor in samples of this tissue

Co-expressed genes (300):
MRPL48P1, CCDC116, AC009274.6, NOC2LP2, RP11-96L14.7, RHOT1P1, SUGT1P2, OR10AB1P, CNOT7P2, RPL23AP93, RAC1P6, CTD-2057J6.2, ALOX12P1, AC112198.1, IGBP1P3, RP5-828K20.1, RP11-635O16.1, RP11-206P5.1, DSTNP4, RP11-277I20.3, NAT8B, RP11-261C10.8, ENO1P3, CUZD1, ACE3P,
UTY, FOXR2, TNPO1P3, GJD4, AC005255.6, EIF4A1P8, IGBP1P5, RBM22P1, DEFA10P, RP11-497H16.5, NDUFA5P11, RP11-611L7.2, LILRB5, RFT1, RP11-578O24.2, GAPDHP75, VN1R1, ENO1P2, OR7E101P, RPS20P33, RPL23AP32, KRT18P57, NYX, FSCB, RP11-357K9.2,
SLC6A3, RP11-700P18.1, RP11-227D13.2, COL6A4P2, CT45A11P, KIF4B, OR51G2, RPL23AP34, FSAF1, FDPSP8, HNRNPA1P68, CFL1P2, HMGB1P27, AC074141.1, RCC2P7, DUX4L51, EIF4A1P9, OSTCP1, MSNP1, MFAP1, TMEM253, CTB-167G5.6, RPS2P52, NODAL, PSAPL1,
PRAMEF2, FAM90A27P, GU182352.1, SPATA3, MRLN, NCR3, HMGB3P8, SNRPD1, KDSR, CWH43, KRT8P12, ZNF835, GJD2, SERF1A, ZNF676, ABCB10P1, MSANTD2, FOXD2, ZNF711, MAPK8, ZNF544, NPAP1P2, NFE2, PGBD3, PALM2AKAP2,
CENPIP1, RNF39, TRIM7, SPATA7, RP1-140J1.4, KYAT3, TERB1, MTCO1P25, BCO2, TTC23, FAR2P2, TSPO2, ZP4, AC011242.5, CIMAP1D, FDPSP5, RP11-234A1.1, TBX6, AC013410.1, QRSL1P3, SAYSD1, TNPO1P2, GHDC, TUBB8P7, RP11-20L24.1,
LETM2, NUP35, BPIFA3, TRIM5, OR2AT4, RP4-775C13.1, ZCCHC18, RP11-175P13.3, AC009060.2, SYN3, FDPSP1, POFUT3, NIM1K, SOCS7, CTD-2262B20.1, CYP27B1, ITK, FRMPD1, AC024560.3, FAM216A, UBXN1, PKMP2, MYOCD, POMZP3, CEP57L1,
ZYG11A, ARHGAP6, PLEKHD1, VPS33A, RP1-232L22__B.1, SEC14L1P1, AGBL2, RP11-568J23.1, RP11-757F18.3, TAS2R3, FBXL22, HCG27, TMEM78, DUSP28, CT45A2, KIR2DL1, PEX5L, GGCX, VMAC, ERCC8, PRPF39, IL17RD, RP1-164F3.8, KBTBD4, CCDC170,
PHTF1, LL0XNC01-116E7.1, CA14, TMPRSS11BNL, SLC47A2, RP11-530N7.2, TH, MTCO1P55, SLC25A45, CLIC4P1, KLHL2, GRAMD4P7, HSH2D, RP11-793H13.10, RALGPS1, MTND5P11, PHKB, IFNG, CNTNAP3P1, ACSBG1, JMJD6, TAS2R43, PPP1R14BP2, EEF1A1P36, H3P16,
RCN1P2, LINC02693, KRT8P1, RP11-454F8.2, CCDC74BP1, RCE1, PCBD2, PRR23C, DGAT2, GABRA2, USP17L17, RPL17P50, CALHM5, PLA2G6, ESRRAP2, RNF138P1, TRIM6, RASGRF1, DYNAP, PGAM1P11, NSMCE1, ASCC1, LINC03042, RP11-458D21.5, MSS51,
DNMT1, ZNF773, DDX52, ALG9, FBXW10, ZNF385C, RP11-274B21.12, DYNC2LI1, ZNF669, SPARCL1, EGFLAM, RP11-492I2.1, ZNF625-ZNF20, CYB561D2, EEF1A1P14, ACKR1, SLC25A5P3, LMX1A, LGI4, LYPD5, LETMD1, DET1, FPGT-TNNI3K, PIP4K2C, MNS1,
RIBC2, TARS3, RP11-667M19.9, HSDL2, FAM9C, ZSCAN12, PTPN13, ZNF85, MAN1C1, AURKAP1, AF111168.1, CCT6A3P, RPL9P3, SOWAHD, COLQ, FXN, ZNF614, TRGC2, ACTG1P20, ZNF287, CTSW, RNF220, DHRS1, HNRNPCP7, RP11-562A8.1,
FHIT, FNBP4, PNPLA8, MLIP, GLRX2, LARP7, CTD-3148I10.9, NOC2LP1, APOBEC3D, INSC, FASTKD3, RP11-815J4.7, MID2, KRT18P37, RP11-561O4.1, LOXL3, SLC17A3, PABPC1P11, HVCN1, CCDC43, PPP2R3B, SLC68A1, CCDC152, TLCD3A, MRPS31P5
